IRF2BP2
Homo sapiens, miEAA, NPInter mature

microRNAs (148):
hsa-miR-3121-3p hsa-miR-1258 hsa-miR-302d-3p hsa-miR-498-5p hsa-miR-205-3p hsa-miR-656-3p hsa-miR-33b-3p hsa-miR-3146 hsa-miR-17-3p hsa-miR-1290 hsa-miR-4297 hsa-miR-448 hsa-miR-6835-3p hsa-miR-4324 hsa-miR-153-3p hsa-miR-148b-3p hsa-miR-619-3p hsa-miR-454-3p hsa-miR-520e-3p hsa-miR-106a-3p hsa-miR-548d-3p hsa-miR-301a-3p hsa-miR-1266-5p hsa-miR-609 hsa-miR-519b-3p
hsa-miR-29a-3p hsa-miR-182-3p hsa-miR-3163 hsa-miR-380-3p hsa-miR-211-5p hsa-miR-422a hsa-miR-340-3p hsa-miR-510-5p hsa-miR-378a-3p hsa-miR-488-3p hsa-miR-551b-3p hsa-miR-411-3p hsa-miR-124-3p hsa-miR-302c-3p hsa-miR-302a-3p hsa-miR-155-3p hsa-miR-190a-5p hsa-miR-330-3p hsa-miR-519e-3p hsa-miR-4264 hsa-miR-3120-3p hsa-miR-34c-3p hsa-miR-4295 hsa-miR-15a-3p hsa-miR-373-3p
hsa-miR-520c-3p hsa-miR-651-5p hsa-miR-519d-3p hsa-miR-541-3p hsa-miR-4310 hsa-miR-3159 hsa-miR-1234-3p hsa-miR-623 hsa-miR-376c-3p hsa-miR-520d-3p hsa-miR-3167 hsa-miR-891b hsa-miR-616-3p hsa-miR-515-3p hsa-miR-186-3p hsa-miR-378b hsa-miR-20a-3p hsa-miR-3153 hsa-miR-526b-3p hsa-miR-548p hsa-miR-10a-3p hsa-miR-1269a hsa-miR-520b-3p hsa-miR-107 hsa-miR-496
hsa-miR-5688 hsa-miR-378c hsa-miR-224-3p hsa-miR-3140-3p hsa-miR-329-3p hsa-miR-135b-3p hsa-miR-495-3p hsa-miR-421 hsa-miR-431-3p hsa-miR-503-5p hsa-miR-301b-3p hsa-miR-7-2-3p hsa-miR-3138 hsa-miR-130a-3p hsa-miR-1224-3p hsa-miR-2053 hsa-miR-188-3p hsa-miR-942-5p hsa-miR-607 hsa-miR-20b-3p hsa-miR-34a-3p hsa-miR-511-5p hsa-miR-520a-3p hsa-miR-148a-3p hsa-miR-545-3p
hsa-miR-1270 hsa-miR-485-3p hsa-miR-654-3p hsa-miR-548c-3p hsa-miR-519a-3p hsa-miR-200a-3p hsa-miR-144-3p hsa-miR-93-3p hsa-miR-32-3p hsa-miR-620 hsa-miR-3065-3p hsa-miR-302e hsa-miR-33a-3p hsa-miR-519c-3p hsa-miR-190b-5p hsa-miR-374b-3p hsa-miR-1324 hsa-miR-204-5p hsa-miR-4282 hsa-miR-29c-3p hsa-miR-362-3p hsa-miR-449b-3p hsa-miR-3157-5p hsa-miR-4272 hsa-miR-135a-3p
hsa-miR-331-3p hsa-miR-106b-3p hsa-miR-103a-2-5p hsa-miR-4261 hsa-miR-7-1-3p hsa-miR-449a hsa-miR-553 hsa-miR-200b-3p hsa-miR-379-3p hsa-miR-3119 hsa-miR-372-3p hsa-miR-615-3p hsa-miR-374a-3p hsa-miR-302b-3p hsa-miR-494-3p hsa-miR-219a-2-3p hsa-miR-152-3p hsa-miR-135a-5p hsa-miR-873-5p hsa-miR-130b-3p hsa-miR-29b-2-5p hsa-miR-876-3p hsa-miR-630
